Organism: Danio rerio
Source: Gene Ontology annotations
Aspect: molecular function
Evidence codes: IEA electronic annotation; ISS sequence or structural similarity

Genes annotated directly (2):
- ago2 (argonaute RISC catalytic component 2): enables, IEA
- eif3d (eukaryotic translation initiation factor 3, subunit D): enables, ISS; IEA

GO term: mRNA cap binding
Binding to a 7-methylguanosine (m7G) group or derivative located at the 5' end of an mRNA molecule.
Identifier: GO:0098808
Parent terms: is a RNA cap binding; is a mRNA binding
